# afferent neuron

Organism: Danio rerio
Source: FishEnrichr library Phenotype GeneRIF Predicted zscore
Set type: genes predicted for the term from their co-expression with genes already linked to it

Genes (74):
- akap12b (A-kinase anchoring protein 12b)
- dvl2 (dishevelled segment polarity protein 2)
- smarca4a (SWI/SNF related BAF chromatin remodeling complex subunit ATPase 4a)
- nucleolin (nucleolin multifunctional protein)
- rb1 (retinoblastoma 1)
- uhrf1 (ubiquitin-like with PHD and ring finger domains 1)
- rad21a (RAD21 cohesin complex component a)
- nanog (nanog homeobox)
- slc31a1 (solute carrier family 31 member 1)
- ajuba (ajuba LIM protein)
- dock1 (dedicator of cytokinesis 1)
- gsc (goosecoid)
- abrab (actin binding Rho activating protein b)
- lft1 (lefty1)
- rrm2 (ribonucleotide reductase M2 polypeptide)
- pwp2h (PWP2 small subunit processome component)
- brca2 (BRCA2 DNA repair associated)
- pard6gb (par-6 family cell polarity regulator gamma b)
- csnk1da (casein kinase 1, delta a)
- ttk (ttk protein kinase)
- actl6a (actin like 6A)
- prdm5 (PR domain containing 5)
- rbmx (RNA binding motif protein X-linked)
- sox11b (SRY-box transcription factor 11b)
- wnt11 (wingless-type MMTV integration site family, member 11)
- has2 (hyaluronan synthase 2)
- irag2 (inositol 1,4,5-triphosphate receptor associated 2)
- rbpja (recombination signal binding protein for immunoglobulin kappa J region a)
- ssrp1a (structure specific recognition protein 1a)
- st14a (ST14 transmembrane serine protease matriptase a)
- pou5f3 (POU domain, class 5, transcription factor 3)
- cdt1 (chromatin licensing and DNA replication factor 1)
- cdh1 (cadherin 1, type 1, E-cadherin (epithelial))
- ctcf (CCCTC-binding factor (zinc finger protein))
- chd7 (chromodomain helicase DNA binding protein 7)
- dld (deltaD)
- racgap1 (Rac GTPase activating protein 1)
- fgf3 (fibroblast growth factor 3)
- ruvbl2 (RuvB-like AAA ATPase 2)
- sulf1 (sulfatase 1)
- tars1 (threonyl-tRNA synthetase 1)
- nusap1 (nucleolar and spindle associated protein 1)
- hmmr (hyaluronan mediated motility receptor)
- ctnna1 (catenin alpha 1)
- elavl1a (ELAV like RNA binding protein 1a)
- dtl (denticleless E3 ubiquitin protein ligase adapter)
- tdgf1 (teratocarcinoma-derived growth factor 1)
- fgfr1a (fibroblast growth factor receptor 1a)
- tbx16 (T-box transcription factor 16)
- znf574 (zinc finger protein 574)
- ncapd2 (non-SMC condensin I complex, subunit D2)
- sox19b (SRY-box transcription factor 19b)
- nus1 (NUS1 dehydrodolichyl diphosphate synthase subunit)
- sae1 (SUMO1 activating enzyme subunit 1)
- esco2 (establishment of sister chromatid cohesion N-acetyltransferase 2)
- lfng (LFNG O-fucosylpeptide 3-beta-N-acetylglucosaminyltransferase)
- ahctf1 (AT-hook containing transcription factor 1)
- vangl2 (VANGL planar cell polarity protein 2)
- jmjd6 (jumonji domain containing 6, arginine demethylase and lysine hydroxylase)
- sall4 (spalt-like transcription factor 4)
- sass6 (SAS-6 centriolar assembly protein)
- arf1 (ARF GTPase 1)
- pak4 (p21 protein (Cdc42/Rac)-activated kinase 4)
- smo (smoothened, frizzled class receptor)
- gspt1l (G1 to S phase transition 1, like)
- igf2bp1 (insulin like growth factor 2 mRNA binding protein 1)
- kif11 (kinesin family member 11)
- tnpo2a (transportin 2a)
- hcfc1a (host cell factor C1a)
- ncaph (non-SMC condensin I complex, subunit H)
- aspm (assembly factor for spindle microtubules)
- urb2 (URB2 ribosome biogenesis homolog)
- top2a (DNA topoisomerase II alpha)
- acvr1l (activin A receptor, type 1 like)
